Organism: Drosophila melanogaster
Source: FlyEnrichr library GO Biological Process 2018
Set type: genes annotated to a Gene Ontology biological process

Genes (31):
msn, RhoGEF2, hop, dia, ttk, Shark, slpr, neo, mey, tyn, zye, Rho1, scaf, raw, cno, Rap1, nyo, Rac2, Rac1, Dok, dyl, cta, FER, upd1, bnk,
pyd, Rab11, PDZ-GEF, Mtl, m, WASp

Set: regulation of embryonic cell shape (GO:0016476)
